microRNA set: PBRM1
Species: Homo sapiens
Database: miEAA, NPInter mature

microRNAs (43):
hsa-miR-106a-3p hsa-miR-1226-3p hsa-miR-1229-3p hsa-miR-125b-2-3p hsa-miR-1290 hsa-miR-1296-5p hsa-miR-130a-3p hsa-miR-17-3p hsa-miR-181d-5p hsa-miR-193b-3p hsa-miR-20a-3p hsa-miR-21-3p hsa-miR-224-3p hsa-miR-23a-3p hsa-miR-23b-3p hsa-miR-23c hsa-miR-302a-3p hsa-miR-302c-3p hsa-miR-302d-3p hsa-miR-30a-3p hsa-miR-30b-3p hsa-miR-30c-1-3p hsa-miR-30d-3p hsa-miR-30e-3p hsa-miR-3130-3p
hsa-miR-3140-3p hsa-miR-3175 hsa-miR-3179 hsa-miR-3183 hsa-miR-3202 hsa-miR-337-3p hsa-miR-372-3p hsa-miR-373-3p hsa-miR-4269 hsa-miR-495-3p hsa-miR-498-5p hsa-miR-514b-3p hsa-miR-517-5p hsa-miR-522-3p hsa-miR-616-3p hsa-miR-670-3p hsa-miR-765 hsa-miR-877-3p
